# transcription factor TFIIH core complex

Organism: Caenorhabditis elegans
Source: Gene Ontology annotations
Aspect: cellular component
Evidence codes: IBA biological aspect of ancestor; IEA electronic annotation; TAS traceable author statement

The 7 subunit core of TFIIH that is a part of either the general transcription factor holo-TFIIH or the nucleotide-excision repair factor 3 complex. In S. cerevisiae/humans the complex is composed of: Ssl2/XPB, Tfb1/p62, Tfb2/p52, Ssl1/p44, Tfb4/p34, Tfb5/p8 and Rad3/XPD.

Genes annotated directly (5):
- gtf-2H5 (General transcription and DNA repair factor IIH subunit TFB5): part of, TAS PMID:34824371; IEA; IBA
- gtf-2H2C (General transcription factor IIH subunit 2): part of, IEA
- gtf-2H1 (BSD domain-containing protein): part of, IEA; IBA
- gtf-2H4 (General transcription factor IIH subunit 4): part of, IEA; IBA
- gtf-2H3 (General transcription factor IIH subunit 3): part of, IEA; IBA

Identifier: GO:0000439
Synonyms: core TFIIH complex; SSL2-core TFIIH complex
Parent terms: is a RNA polymerase II transcription regulator complex
Child terms with annotated genes: core TFIIH complex portion of holo TFIIH complex (1)
